INO80B (Homo sapiens): relations recorded in curated interaction databases

INO80B interacts with ABI2 (IntAct/BioGRID) [PMID 32296183]; ACTB (BioGRID) [PMID 33961781]; ACTL6A (IntAct/BioGRID/HPRD) [PMID 16230350, 17721549]; ACTR5 (IntAct/BioGRID/HPRD) [PMID 16230350, 17721549, 26496610, 28561026, 29643506]; ACTR6 (HPRD) [PMID 16230350]; ACTR8 (IntAct/BioGRID/HPRD) [PMID 16230350, 17721549, 18922472, 28561026]; ADARB2 (HPRD) [PMID 17000644]; ALDH18A1 (HPRD) [PMID 17000644]; ALYREF (BioGRID) [PMID 28561026]; ARID5B (HPRD) [PMID 17000644]; BANP (IntAct/BioGRID) [PMID 32296183]; BCKDK (HPRD) [PMID 17000644]; BCL7C (IntAct/BioGRID) [PMID 28514442]; BLZF1 (IntAct) [PMID 32296183]; BOLL (IntAct/BioGRID) [PMID 32296183]; BRD2 (BioGRID) [PMID 28561026, 31753913]; BRD3 (BioGRID) [PMID 28561026, 31753913]; BRD4 (BioGRID) [PMID 28561026, 31753913]; BRD8 (HPRD) [PMID 16230350]; CACTIN (BioGRID) [PMID 28561026]; CARD9 (IntAct/BioGRID) [PMID 32296183]; CAVIN1 (IntAct/BioGRID) [PMID 32296183]; CCDC85B (IntAct/BioGRID) [PMID 32296183]; CD81 (IntAct/BioGRID/HPRD) [PMID 16169070]; CDC42BPA (BioGRID) [PMID 28561026].
INO80B interacts with CDR2 (IntAct) [PMID 32296183]; CDR2L (IntAct/BioGRID) [PMID 32296183]; CENPV (HPRD) [PMID 17000644]; CEP70 (IntAct/BioGRID) [PMID 32296183]; CHD1 (BioGRID) [PMID 28561026]; CHD2 (HPRD) [PMID 17000644]; CIAO1 (IntAct/BioGRID) [PMID 24981860]; CSNK2B (IntAct/BioGRID) [PMID 32296183]; CYSRT1 (IntAct/BioGRID) [PMID 32296183]; DDX17 (BioGRID) [PMID 28561026]; DDX21 (BioGRID) [PMID 28561026]; DDX46 (BioGRID) [PMID 28561026]; DDX5 (BioGRID) [PMID 28561026]; DDX50 (BioGRID) [PMID 28561026]; DHX15 (BioGRID) [PMID 28561026]; DHX30 (BioGRID) [PMID 28561026]; DHX9 (BioGRID) [PMID 28561026]; DICER1 (BioGRID) [PMID 28561026]; DMAP1 (HPRD) [PMID 16230350]; DOT1L (BioGRID) [PMID 35850772]; DPPA4 (IntAct/BioGRID) [PMID 32296183]; DVL3 (IntAct/BioGRID) [PMID 32296183]; E2F6 (BioGRID) [PMID 23082233]; EGLN3 (IntAct/BioGRID) [PMID 26972000]; EP400 (HPRD) [PMID 16230350].
INO80B interacts with EPC1 (HPRD) [PMID 16230350]; ESR1 (IntAct/BioGRID) [PMID 31527615]; FAM120C (HPRD) [PMID 17000644]; FBXO3 (BioGRID) [PMID 28561026]; FLACC1 (IntAct/BioGRID) [PMID 32296183]; FTSJ3 (BioGRID) [PMID 28561026]; GNL2 (BioGRID) [PMID 28561026]; GNL3 (BioGRID) [PMID 28561026]; GOLGA6L9 (IntAct/BioGRID) [PMID 32296183]; GPRASP3 (IntAct/BioGRID) [PMID 32296183]; H2AC4 (IntAct) [PMID 29643506]; H2AC8 (IntAct) [PMID 29643506]; H2BC11 (IntAct) [PMID 29643506]; H3C1 (IntAct) [PMID 29643506]; H3C10 (IntAct) [PMID 29643506]; H3C11 (IntAct) [PMID 29643506]; H3C12 (IntAct) [PMID 29643506]; H3C2 (IntAct) [PMID 29643506]; H3C3 (IntAct) [PMID 29643506]; H3C4 (IntAct) [PMID 29643506]; H3C6 (IntAct) [PMID 29643506]; H3C7 (IntAct) [PMID 29643506]; H3C8 (IntAct) [PMID 29643506]; H4C1 (IntAct) [PMID 29643506]; H4C11 (IntAct) [PMID 29643506].
INO80B interacts with H4C12 (IntAct) [PMID 29643506]; H4C13 (IntAct) [PMID 29643506]; H4C14 (IntAct) [PMID 29643506]; H4C15 (IntAct) [PMID 29643506]; H4C16 (IntAct) [PMID 29643506]; H4C2 (IntAct) [PMID 29643506]; H4C3 (IntAct) [PMID 29643506]; H4C4 (IntAct) [PMID 29643506]; H4C5 (IntAct) [PMID 29643506]; H4C6 (IntAct) [PMID 29643506]; H4C8 (IntAct) [PMID 29643506]; H4C9 (IntAct) [PMID 29643506]; HMBOX1 (IntAct/BioGRID) [PMID 32296183]; HMGXB4 (IntAct/BioGRID) [PMID 32296183]; HNF4A (BIND) [PMID 14988562]; HOMEZ (BioGRID) [PMID 32296183]; HOXA1 (IntAct/BioGRID) [PMID 32296183]; HSF2BP (IntAct/BioGRID) [PMID 32296183]; HSPD1 (IntAct/BioGRID) [PMID 30021884]; IGFBP2 (IntAct/BioGRID) [PMID 19095771]; ING3 (HPRD) [PMID 16230350]; INO80 (IntAct/BioGRID) [PMID 16230350, 17721549, 21303910, 28561026, 29643506, 33961781]; INO80C (IntAct/BioGRID/HPRD) [PMID 16230350, 17721549, 33961781]; INO80D (IntAct/BioGRID/HPRD) [PMID 16230350, 17721549]; INO80E (IntAct/BioGRID/HPRD) [PMID 16230350, 17721549, 18922472, 21303910, 33961781].
INO80B interacts with KANK2 (IntAct) [PMID 32296183]; KAT5 (HPRD) [PMID 16230350]; KCTD7 (IntAct/BioGRID) [PMID 32296183]; KIF1C (BioGRID) [PMID 28561026]; KIF23 (BioGRID) [PMID 28561026]; KRT34 (IntAct/BioGRID) [PMID 32296183]; KRT40 (IntAct/BioGRID) [PMID 32296183]; KRTAP10-8 (IntAct/BioGRID) [PMID 32296183]; KRTAP12-2 (IntAct/BioGRID) [PMID 32296183]; KRTAP19-1 (IntAct/BioGRID) [PMID 32296183]; KRTAP6-2 (IntAct/BioGRID) [PMID 32296183]; LHX4 (IntAct/BioGRID) [PMID 32296183]; LIMS1 (IntAct/BioGRID) [PMID 32296183]; LUC7L (BioGRID) [PMID 28561026]; LUC7L2 (BioGRID) [PMID 28561026]; LZTS2 (IntAct/BioGRID) [PMID 32296183]; MAP7D1 (BioGRID) [PMID 28561026]; MCRS1 (IntAct/BioGRID/HPRD) [PMID 16230350, 17721549]; MEAF6 (HPRD) [PMID 16230350]; MID2 (IntAct/BioGRID) [PMID 32296183]; MKRN3 (IntAct/BioGRID) [PMID 32296183]; MORF4L1 (HPRD) [PMID 16230350]; MORF4L2 (HPRD) [PMID 16230350]; MORN3 (IntAct/BioGRID) [PMID 32296183]; MRGBP (HPRD) [PMID 16230350].
INO80B interacts with MTUS2 (IntAct/BioGRID) [PMID 32296183]; MYCN (BioGRID) [PMID 35013218]; MYLIP (IntAct/BioGRID) [PMID 32296183]; NBPF19 (BioGRID) [PMID 32296183]; NFRKB (IntAct/BioGRID/HPRD) [PMID 16230350, 17721549, 28561026]; NOTCH2NLA (BioGRID) [PMID 32296183]; NOTCH2NLC (IntAct) [PMID 32296183]; NPM1 (BioGRID) [PMID 28561026]; ODF2 (IntAct/BioGRID) [PMID 26638075]; OGT (HPRD) [PMID 17000644]; ONECUT1 (BIND) [PMID 14988562]; PARP12 (HPRD) [PMID 17000644]; PICK1 (IntAct/BioGRID) [PMID 32296183]; PIP4K2B (IntAct/BioGRID) [PMID 32296183]; PLAGL2 (IntAct/BioGRID) [PMID 32296183]; PNMA1 (IntAct/BioGRID) [PMID 25416956]; PNMA2 (IntAct/BioGRID) [PMID 32296183]; POLR2A (BioGRID) [PMID 28561026]; POLR2B (BioGRID) [PMID 28561026]; PPP1R10 (HPRD) [PMID 17000644]; PRPF19 (BioGRID) [PMID 28561026]; PRPF38B (BioGRID) [PMID 28561026]; PUF60 (BioGRID) [PMID 28561026]; RAMP2 (HPRD) [PMID 16230350]; RARA (BioGRID) [PMID 28561026].
INO80B interacts with RBAK (HPRD) [PMID 17000644]; RBM14 (BioGRID) [PMID 28561026]; RBM39 (IntAct/BioGRID) [PMID 28561026, 32296183]; RIMBP3 (IntAct) [PMID 32296183]; RIMBP3C (BioGRID) [PMID 32296183]; RPL11 (BioGRID) [PMID 28561026]; RPL12 (BioGRID) [PMID 28561026]; RPL13 (BioGRID) [PMID 28561026]; RPL17 (BioGRID) [PMID 28561026]; RPL18 (BioGRID) [PMID 28561026]; RPL18A (BioGRID) [PMID 28561026]; RPL19 (BioGRID) [PMID 28561026]; RPL21 (BioGRID) [PMID 28561026]; RPL23A (BioGRID) [PMID 28561026]; RPL24 (BioGRID) [PMID 28561026]; RPL27 (BioGRID) [PMID 28561026]; RPL27A (BioGRID) [PMID 28561026]; RPL28 (BioGRID) [PMID 28561026]; RPL3 (BioGRID) [PMID 28561026]; RPL30 (BioGRID) [PMID 28561026]; RPL31 (BioGRID) [PMID 28561026]; RPL36A (BioGRID) [PMID 28561026]; RPL4 (BioGRID) [PMID 28561026]; RPL6 (BioGRID) [PMID 28561026]; RPL7 (BioGRID) [PMID 28561026].
INO80B interacts with RPL7A (BioGRID) [PMID 28561026]; RPL8 (BioGRID) [PMID 28561026]; RPLP0 (BioGRID) [PMID 28561026]; RPLP2 (BioGRID) [PMID 28561026]; RPS16 (BioGRID) [PMID 28561026]; RPS2 (BioGRID) [PMID 28561026]; RPS3 (BioGRID) [PMID 28561026]; RPS3A (BioGRID) [PMID 28561026]; RPS8 (BioGRID) [PMID 28561026]; RREB1 (HPRD) [PMID 17000644]; RRP12 (BioGRID) [PMID 28561026]; RSBN1 (HPRD) [PMID 17000644]; RSL1D1 (BioGRID) [PMID 28561026]; RUVBL1 (IntAct/BioGRID/HPRD) [PMID 16230350, 17721549, 28514442, 28561026, 29643506, 33961781]; RUVBL2 (IntAct/BioGRID/HPRD) [PMID 16230350, 17721549, 28514442, 28561026, 29643506, 33961781]; SBF1 (BioGRID) [PMID 28561026]; SCAF1 (BioGRID) [PMID 28561026]; SCAF8 (BioGRID) [PMID 28561026]; SERBP1 (BioGRID) [PMID 28561026]; SOX13 (IntAct/BioGRID) [PMID 32296183]; SPTBN1 (HPRD) [PMID 17000644]; SQSTM1 (BioGRID) [PMID 28561026]; SRCAP (HPRD) [PMID 16230350]; SREK1 (BioGRID) [PMID 28561026]; SRPK1 (BioGRID) [PMID 28561026].
INO80B interacts with SRPK2 (BioGRID) [PMID 28561026]; SRSF11 (BioGRID) [PMID 28561026]; SSX2IP (IntAct/BioGRID) [PMID 25416956]; STAC3 (IntAct/BioGRID) [PMID 32296183]; SUMO1 (IntAct/HPRD) [PMID 17000644]; TFPT (IntAct/BioGRID) [PMID 16230350, 17721549, 33961781]; THAP1 (IntAct/BioGRID) [PMID 32296183]; TLE5 (IntAct/BioGRID) [PMID 32296183]; TLR6 (HPRD) [PMID 17000644]; TNFRSF1B (BioGRID) [PMID 33961781]; TNS2 (IntAct/BioGRID) [PMID 32296183]; TRAF2 (IntAct/BioGRID) [PMID 32296183]; TRIB3 (IntAct/BioGRID) [PMID 32296183]; TRIM27 (IntAct/BioGRID) [PMID 32296183]; TROAP (HPRD) [PMID 16230350]; TRRAP (HPRD) [PMID 16230350]; TSPYL2 (IntAct/BioGRID) [PMID 32296183]; TSR1 (BioGRID) [PMID 28561026]; U2AF2 (IntAct/BioGRID) [PMID 28561026, 32296183]; UCHL5 (IntAct/BioGRID) [PMID 18922472, 26186194, 28514442, 33961781]; UIMC1 (IntAct/HPRD) [PMID 16169070]; USH1G (IntAct/BioGRID) [PMID 32296183]; VPS72 (HPRD) [PMID 16230350]; WDR33 (HPRD) [PMID 17000644]; WDR5 (BioGRID) [PMID 28561026].
INO80B interacts with YAF2 (IntAct/BioGRID) [PMID 32296183]; YBX3 (BioGRID) [PMID 28561026]; YEATS4 (HPRD) [PMID 16230350]; YY1 (IntAct/BioGRID) [PMID 17721549, 27705803, 35140242]; ZMYND11 (HPRD) [PMID 17000644]; ZNF174 (HPRD) [PMID 17000644]; ZNF317 (HPRD) [PMID 17000644]; ZNF526 (IntAct/BioGRID) [PMID 32296183]; ZNF552 (IntAct/BioGRID) [PMID 32296183]; ZNF592 (HPRD) [PMID 17000644]; ZNF687 (HPRD) [PMID 17000644]; ZNF768 (BioGRID/HPRD) [PMID 17000644, 28561026]; ZNHIT1 (HPRD) [PMID 16230350]; ZRANB1 (IntAct/BioGRID) [PMID 32296183, 35944360]; ZSCAN12 (HPRD) [PMID 17000644].
INO80B is in a complex with ACTL6A (IntAct/CORUM) [PMID 14681455, 16230350, 20971067, 21303910, 23979016, 24792115 and 5 more]; ACTR5 (IntAct/CORUM) [PMID 14681455, 16230350, 20971067, 21303910, 23979016, 24792115 and 5 more]; ACTR8 (IntAct/CORUM) [PMID 14681455, 16230350, 20971067, 21303910, 23979016, 24792115 and 5 more]; INO80 (IntAct/CORUM) [PMID 14681455, 16230350, 20971067, 21303910, 23979016, 24792115 and 5 more]; INO80C (IntAct/CORUM) [PMID 14681455, 16230350, 20971067, 21303910, 23979016, 24792115 and 5 more]; INO80D (IntAct/CORUM) [PMID 14681455, 16230350, 20971067, 21303910, 23979016, 24792115 and 5 more]; INO80E (IntAct/CORUM) [PMID 14681455, 16230350, 20971067, 21303910, 23979016, 24792115 and 5 more]; MCRS1 (IntAct/CORUM) [PMID 14681455, 16230350, 20971067, 21303910, 23979016, 24792115 and 5 more]; NFRKB (IntAct/CORUM) [PMID 14681455, 16230350, 20971067, 21303910, 23979016, 24792115 and 5 more]; RUVBL1 (IntAct/CORUM) [PMID 14681455, 16230350, 20971067, 21303910, 23979016, 24792115 and 5 more]; RUVBL2 (IntAct/CORUM) [PMID 14681455, 16230350, 20971067, 21303910, 23979016, 24792115 and 5 more]; TCF3 (CORUM) [PMID 16230350]; TFPT (IntAct) [PMID 14681455, 20971067, 21303910, 23979016, 24792115, 25016522 and 4 more]; UCHL5 (IntAct) [PMID 14681455, 20971067, 21303910, 23979016, 24792115, 25016522 and 4 more]; YY1 (IntAct) [PMID 14681455, 20971067, 21303910, 23979016, 24792115, 25016522 and 4 more].